Organism: Homo sapiens
Source: Enrichr library Cancer Cell Line Encyclopedia
Set type: genes highly expressed in a cancer cell line relative to other lines
Resource: https://portals.broadinstitute.org/ccle/home

Genes (262):
AADACL2 ABCA13 ABCC5 ACP3 ACSBG1 ADAM23 ADAMTSL5 ADH7 ADPRHL1 ALDH3A1 ALDH3B2 ALOX12 ALOX12B ALOX12P2 ALOXE3 ANKRD13D ANKRD26P3 ANKRD35 ANO1 AP4S1 ARHGEF4 ASPRV1 ATP12A ATP1B3 B3GALT4
B4GALNT3 BBS1 BCAS2 BCO1 BNIPL BRAF C2orf42 C6orf15 CALML3 CALML5 CAPNS2 CARD18 CBY2 CCDC87 CDSN CERS3 CFAP251 CFAP52 CHP2 CIDEB CLCA2 CLDN20 COL28A1 CSDE1 CUL9
CXCL14 CYP4F11 DAPL1 DCST1 DENND2C DLEC1 DLGAP1-AS1 DLGAP1-AS2 DLX6 DMRT3 DNAH3 DNASE1L2 DOCK6 DQX1 DSC3 DSG1 DSG3 DUOX1 DUOX2 DUOXA1 DUSP11 DYNLRB2 EAPP EFS EN1
ESRG FADD FAT2 FETUB FLJ39080 FMO4 FMO9P FNDC8 FOLH1 FOXE1 FOXN1 FSIP2 FSTL4 FZD10 FZD10-AS1 GABRR1 GALR2 GAST GBP6 GDPD2 GJA3 GJB6 GLI2 GLTP GPR146
GPR45 GRHL3 GSTA1 GSTA3 GUCY1B2 GUCY2D HECTD1 HOPX HOXD10 HOXD11 IFT70B IGSF10 IGSF3 IL38 INSYN1 IRX4 JAKMIP3 JMJD7 KCNJ15 KCNK7 KLK10 KLK11 KLK12 KLK13 KRT1
KRT16 KRT5 KRT6A KRT6B KRT6C KRT74 KRT77 KRTAP4-1 KRTDAP LCE3D LINC01122 LINC01555 LOC100128511 LOC100130581 LOC100130691 LOC100505601 LOC100505839 LOC100506102 LOC100506120 LOC100506374 LOC100506480 LOC100506540 LOC100506714 LOC100507186 LOC100507240
LOC100631378 LOC100652740 LOC100652954 LOC154092 LOC254559 LOC283104 LOC285423 LOC440173 LOC440993 LOC441461 LOC654780 LOC728978 LORICRIN LTB4R LTO1 LY6D LY6G6C LYPD3 MAB21L3 MAN1A2 MIB2 MLIP MRPL21 MUC15 MYH14
MZT2A MZT2B NFE2L2 NOS1AP NTRK2 NUDT18 OVOL1 OXGR1 PACS1 PAX9 PEX11G PHAF1 PI3 PIAS3 PKHD1 PKP1 PLCD1 POU6F2 PPFIA1 PRRT1 PTPN4 PYY2 QRFPR RAD21-AS1 RAPGEFL1
RDH12 RFTN2 RHCG RSBN1 RYR1 SACK1B SACK1C SBSN SCFD1 SCGB3A2 SCRN3 SDK1 SDR9C7 SERPINB11 SERPINB13 SERPINB3 SLC39A2 SLC52A1 SLC7A8 SLC9A2 SLCO1A2 SLURP1 SMAD5-AS1 SMIM2-AS1 SNCAIP
SOX15 SPINK5 SPPL2C SPRR1A SPRR1B SPRR2A SPRR3 SPRR4 SPTBN2 SPTSSB SPZ1 STK31 STPG1 SUSD4 TBL1Y TGM3 TLR5 TMEM116 TMEM134 TMEM37 TMPRSS11D TP53AIP1 TP63 TPCN2 TPRG1
TPRXL TRIM33 TRIM7 TTC22 UPK1B VN1R5 VPS8 VWF WDFY2 ZBTB26 ZBTB7C ZNF750

Gene list: TT OESOPHAGUS
